GSK625137A
Homo sapiens, Probes & Drugs

Targets (8):
- ACVR1B (activin A receptor type 1B): inhibitor; biochemical pActivity 6.0
- ATM (ATM serine/threonine kinase): inhibitor; biochemical pActivity 6.65
- CHUK (component of inhibitor of nuclear factor kappa B kinase complex): biochemical pActivity 5.5
- IKBKB (inhibitor of nuclear factor kappa B kinase subunit beta): biochemical pActivity 5.4
- IKBKE (inhibitor of nuclear factor kappa B kinase subunit epsilon): biochemical pActivity 5.4
- PIP4K2C (phosphatidylinositol-5-phosphate 4-kinase type 2 gamma): inhibitor; biochemical pActivity 5.75
- PKMYT1 (protein kinase, membrane associated tyrosine/threonine 1): biochemical pActivity 5.09; cellular pActivity 4.75
- PRKAG2 (protein kinase AMP-activated non-catalytic subunit gamma 2): inhibitor; biochemical pActivity 5.76
